L-asparagine:sodium symporter activity
Danio rerio, Gene Ontology annotations

Enables the transfer of a solute or solutes from one side of a membrane to the other according to the reaction: L-asparagine(out) + Na+(out) = L-asparagine(in) + Na+(in).

Identifier: GO:0140901
Synonyms: asparagine:sodium symporter activity; sodium:asparagine symporter activity; sodium:L-asparagine symporter activity
Parent terms: is a neutral L-amino acid:sodium symporter activity; is a L-asparagine transmembrane transporter activity; is a alanine:sodium symporter activity
Aspect: molecular function
Evidence codes: ISS sequence or structural similarity

Genes annotated directly (2):
- slc38a2 (solute carrier family 38 member 2): enables, ISS
- slc38a7 (solute carrier family 38 member 7): enables, ISS
